# CDK11A

Organism: Homo sapiens
Source: Harmonizome dataset PhosphoSitePlus Substrates of Kinases
Set type: kinase
Association: substrate-kinase associations from low-throughput or high-throughput phosphoproteomics data
Measurement: association by data aggregation

cyclin-dependent kinase 11A. This gene encodes a member of the p34Cdc2 protein kinase family. p34Cdc2 kinase family members are known to be essential for eukaryotic cell cycle control. This gene is in close proximity to CDC2L1, a nearly identical gene in the same chromosomal region. The gene loci including this gene, CDC2L1, as well as metalloprotease MMP21/22, consist of two identical, tandemly linked genomic regions, which are thought to be a part of the larger region that has been duplicated. This gene and CDC2L1 were shown to be deleted or altered frequently in neuroblastoma with amplified MYCN genes. The protein kinase encoded by this gene could be cleaved by caspases and was demonstrated to play roles in cell apoptosis. Many transcript variants encoding several different isoforms have been found for this gene, but the full-length nature of only two have been determined so far. [provided by RefSeq, Jul 2008] (NCBI Entrez Gene Database, 728642)

Genes (1):
- CDK11B (cyclin dependent kinase 11B)

Link: http://www.ncbi.nlm.nih.gov/gene/728642
